high voltage-gated calcium channel activity (GO:0008331)
Mus musculus, miEAA, GO Annotations indirect mature

microRNAs (17):
- mmu-let-7b-5p
- mmu-miR-136-5p
- mmu-miR-153-3p
- mmu-miR-15a-5p
- mmu-miR-181a-5p
- mmu-miR-190a-5p
- mmu-miR-205-5p
- mmu-miR-344d-3p
- mmu-miR-344e-3p
- mmu-miR-34b-5p
- mmu-miR-362-5p
- mmu-miR-410-3p
- mmu-miR-541-5p
- mmu-miR-669f-3p
- mmu-miR-712-5p
- mmu-miR-758-3p
- mmu-miR-7b-5p
